positive regulation of lysosome organization
Gallus gallus, Gene Ontology annotations

Any process that activates or increases the frequency, rate or extent of lysosome organization.

Identifier: GO:1905673
Synonyms: positive regulation of lysosome organisation; up regulation of lysosome organisation; up regulation of lysosome organization; up-regulation of lysosome organisation; up-regulation of lysosome organization; upregulation of lysosome organisation
Parent terms: is a positive regulation of vacuole organization; is a regulation of lysosome organization
Regulates: positively regulates lysosome organization
Aspect: biological process
Evidence codes: IEA electronic annotation

Genes annotated directly (3):
- A0A8V0ZVA9: involved in, IEA
- MCOLN1 (mucolipin 1): involved in, IEA
- TMEM173 (transmembrane protein 173): involved in, IEA
